# ZNF705E (zinc finger protein 705E, pseudogene)

Organism: Homo sapiens
Source: ChEA3, GTEx co-expression library
Content: the 300 genes whose expression follows the factor's most closely across GTEx samples

Co-expressed genes (300):
BTAF1 PIGL CTDSPL2 APRG1 WRN MIDEAS DHX15 ZNF791 NEMP1 CNOT2 TENT2 XRN1 RBM3 ATXN3 LY6G5B BARD1 EEF2K SCAF8 NUP54 ZNF136 INO80D DHX38 LRIG2 TRIM33 LONRF1
EGFR KMT2E ATP7A DENND4C DDB2 SEC14L1P1 ALMS1-IT1 BTF3 ATAD2B MED13L ATP6V0A2 UHRF2 AEBP2 SEC24B DCAF16 MYSM1 ZNF26 GON4L ZNF343 TAF1 ATG2B BCLAF1 MAP4K5 DDX47 MRE11
FBXO4 PEX1 BRWD3 ZSCAN25 RPL7 TULP3 ZNF800 PRPF40A FNBP4 TTC32 FAM76B HSBP1 PER1 RPL12 TENT4A RPL10A EXOSC10 SMAD5 ACVR2A SHPRH SNORD21 RIC1 ARNT LRIG3 SPEN
MKKS TUSC2 RAD18 PAN3 ATP6V1D NPAT KLF6 RPL30 TUBGCP3 SNORA63B MYO1E RPS14 PPP4R3A PTPA ZC3H6 ANKRD36B PHC3 DZIP1L QSER1 ARMCX5 SS18 THUMPD2 NUP107 SFSWAP SMURF1
AKAP8 KTN1-AS1 NDUFA3 PIAS3 ALG9 ZKSCAN8 JAG1 DENND6A DDX46 CENPC SAPCD1 TRMT44 FBL NONO HNRNPD HGSNAT VPS13B NGDN MASTL SNORA21 HMGXB4 TAF2 TRIM4 RBM25 RPS18
ZNF256 ZNF12 RPL22 RPL36A TANC1 WDR75 ZNF395 ARID1B SRRM1 SIN3A FAM91A1 RPS23 ATF7 EIF3F ARID4A RHBDF1 UBL5 CHD9 RPS13 DNMBP STAG1 ERCC5 SP3 PHIP NAA25
OCLM RPL11 TMEM43 SWAP70 SIK1 GPATCH1 SMC5 LDB1 KLF4 ZNF224 MIEN1 TNKS2 TADA3 XPC CENPP LINC01376 AVPI1 AQR BTG1 LMNA YTHDC2 XG TP53 SNORA27 NIPBL
ZNF665 NFX1 MTR LENG8-AS1 SERPINB8 CLDN1 MYCBP2 NAP1L4 EIF3D KLF8 CPSF6 GLUD1P3 ADNP2 GTF3C2 QRICH1 NUP160 ANKRD13C SNX21 CDYL ZNF699 MON1A EAPP SUN1 LINC00630 RPS15A
PRRC2C UBE2Q2P1 BDP1 RPL23 NAA38 SLC35F2 RICTOR RPL27 C19orf25 RACK1 ZNF271P DYNLL2 NDUFB2 UQCR10 OAZ2 DEGS1 RNF227 PWP1 VPS36 LRCH1 RPS3A ZNF317 TMSB15B NOP53 ADAT2
PRPF39 NDUFA8 SSBP3-AS1 KLRF2 NUP153 RPL29 SIAH1 KHDRBS1 CMC2 LRP4-AS1 SRSF11 AGPAT1 RPL18A MRPL28 UTP15 PUM1 FOXJ2 FOXN3 SNHG1 ANKRA2 SMARCE1 CEP44 RPL32 NUP133 ROGDI
CEP95 RIF1 U2SURP WDR70 MAFTRR DMKN NR1D1 RPL4 ZNF662 RPL19 FOXJ3 SNORA59A ATP5MF GK5 EIF2B1 SNORD94 ZUP1 ZNF736 RPLP1 ATPAF1 TMEM45A EVC2 RPL35A PRP4K ALG10B
MBTD1 NDUFA13 PHF3 ZNF292 CHD2 ZNF383 SNORA81 PDK1 DICER1 UBE2M RPL14 HAGH ST7-AS1 IL17RE PTPN13 FTX IFFO2 PINK1 ABCA12 ANTKMT RORA CCNT1 ETV3 LRRN2 MED23
